# PMC5752532-oncotarget-08-109436-s004.xlsx-Cancer Vs Normal-down-Gap Junction

Organism: Homo sapiens
Source: Enrichr library Rummagene signatures
Set type: gene sets mined from supplementary tables of open-access papers
Resource: https://rummagene.com/

Labelled down (13):
ADCY2, GJA1, GUCY1A2, HTR2A, HTR2B, ITPR2, MAP2K2, MAPK3, PDGFD, PDGFRA, PDGFRB, TUBA1A, TUBB2A

Study: PMC5752532
